Methdilazine H1-Antihistamine Action
Homo sapiens, SMPDB, Enrichment Map gene sets

Identifier: SMP0059730

Genes (8):
- HRH1 (histamine receptor H1)
- PLCB1 (phospholipase C beta 1)
- NFKB1 (nuclear factor kappa B subunit 1)
- GNB1 (G protein subunit beta 1)
- GNG2 (G protein subunit gamma 2)
- PRKCB (protein kinase C beta)
- GNAQ (G protein subunit alpha q)
- ITPR1 (inositol 1,4,5-trisphosphate receptor type 1)
